Organism: Rattus norvegicus
Source: miEAA, miRWalk GO mature

microRNAs (2):
- rno-miR-128-3p
- rno-miR-146a-5p

microRNA set: GO0046887 positive regulation of hormone secretion
